Gene set: Epilepsy juvenile absence
Species: Homo sapiens
Database: Enrichr library Rare Diseases GeneRIF Gene Lists
Set type: genes associated with a disease
Resource: https://www.ncbi.nlm.nih.gov/gene/about-generif

Genes (163):
ABCB1, ACOT7, ACP5, ADAM22, ADSL, AKT3, ALDH5A1, ALMS1, ARF6, ARID1A, ARID1B, ATN1, ATP1A2, BAD, BDNF, CACNA1A, CACNA1E, CACNA1G, CACNA1H, CACNA1I, CACNA2D2, CACNG2, CACNG3, CACNG4, CD93,
CDKL5, CHD2, CHRM3, CHRNA2, CHRNA4, CHRNB2, CLCN2, CLCN7, CLN8, CNKSR2, COL18A1, CREB1, CRP, CYP27A1, DBI, DCX, DEAF1, DHFR, DLX1, DLX2, DNAJC6, ECA1, ECM1, EFHC1, EFHC2,
EGR1, EPM2A, FOXI1, GABBR1, GABRA1, GABRA3, GABRA5, GABRA6, GABRB1, GABRB3, GABRD, GABRG2, GFAP, GLUD1, GOSR2, GRIA3, GRIN2A, GRM4, GSTM1, GSTT1, HCN2, HIKESHI, HLA-B, HLA-DRB4, IDH1,
IL1B, IQSEC2, KCNA1, KCNA2, KCNB1, KCNC3, KCNH2, KCNJ10, KCNJ11, KCNJ3, KCNJ6, KCNMA1, KCNMB1, KCNMB2, KCNMB3, KCNMB4, KCNQ1, KCNQ2, KHDRBS3, KIF7, LEPR, LGI1, LGI4, MECP2, MEF2C,
MT-TF, MTOR, MVP, NEDD4L, NEU1, NEXMIF, NHLRC1, NIPA2, NTNG1, OLIG1, OLIG2, OPRM1, OXTR, PAFAH1B1, PAX6, PCDH19, PCDHB14, PHOX2B, PIK3CA, PNPO, PRRT2, PTGS2, PYCR2, QARS, RCN2,
RELN, RORB, RUSC2, SCARB2, SCN1A, SCN1B, SCN2A, SCN5A, SCN8A, SGCE, SHANK3, SLC12A5, SLC13A5, SLC26A4, SLC2A1, SLC4A10, SLC9A6, SMARCA2, SMARCA4, SMARCB1, SMARCE1, SMC1A, SMN2, SNX14, ST3GAL5,
STXBP1, TBC1D24, THBS1, TPP1, TRMT10A, TSC1, TSC2, TSPO, UBE3A, VRK2, WDR73, ZEB2, ZSWIM6
